decreased retina photoreceptor cell number
Mus musculus, Mouse Genome Informatics, Mammalian Phenotype annotations of single-gene genotypes

fewer than the expected number of rods and/or cones

Identifier: MP:0001327
Synonyms: decreased retinal photoreceptor cell number; reduced number of retinal photoreceptor cells; reduced retina photoreceptor cell number; reduced retinal photoreceptor cell number
Parent terms: is a decreased sensory neuron number; is a abnormal retina photoreceptor morphology
Child terms with annotated genes: decreased retina cone cell number (38); decreased retina rod cell number (16)

Genes whose perturbation gives this phenotype (34):
- Aipl1 (aryl hydrocarbon receptor-interacting protein-like 1): Aipl1<tm1Mad>/Aipl1<tm1Mad> PMID:15582159; Aipl1<tm1Mad>/Aipl1<+> PMID:15582159
- Atp8a2 (ATPase, aminophospholipid transporter-like, class I, type 8A, member 2): Atp8a2<tm1Rsmy>/Atp8a2<tm1Rsmy> PMID:24413176; Atp8a2<wl>/Atp8a2<wl> PMID:24413176
- Atxn7 (ataxin 7): Atxn7<tm1Hzo>/Atxn7<+> PMID:12575948
- Cerkl (ceramide kinase-like): Cerkl<em1Gmar>/Cerkl<tm1.1Geno> PMID:32658961
- Cfap418 (cilia and flagella associated protein 418): Cfap418<em3Jyang>/Cfap418<em3Jyang> PMID:29440555
- Chm (CHM Rab escort protein): Chm<tm1Jvdh>/Chm<+> PMID:9175730
- Clcn3 (chloride channel, voltage-sensitive 3): Clcn3<tm1Lamb>/Clcn3<tm1Lamb> PMID:12470859; Clcn3<tm1Tjj>/Clcn3<tm1Tjj> PMID:11182090
- Cln3 (CLN3 lysosomal/endosomal transmembrane protein, battenin): Cln3<tm1.1Mem>/Cln3<tm1.1Mem> PMID:12374761
- Cnga3 (cyclic nucleotide gated channel alpha 3): Cnga3<tm1Biel>/Cnga3<tm1Biel> PMID:10377453
- Cngb1 (cyclic nucleotide gated channel beta 1): Cngb1<tm1.1Biel>/Cngb1<tm1.1Biel> PMID:15634774
- Crb1 (crumbs family member 1, photoreceptor morphogenesis associated): Crb1<rd8>/Crb1<rd8> PMID:12915475
- Gdf11 (growth differentiation factor 11): Gdf11<tm1Clf>/Gdf11<tm1Clf> PMID:15976303
- Guca1a (guanylate cyclase activator 1a (retina)): Guca1a<tm1.1Hunt>/Guca1a<+> PMID:21464903; Guca1a<tm1.1Hunt>/Guca1a<tm1.1Hunt> PMID:21464903
- Mertk (MER proto-oncogene tyrosine kinase): Mertk<nmf12>/Mertk<nmf12> PMID:21436282; Mertk<nmf12>/Mertk<tm1Gkm> PMID:21436282
- Ndp (Norrie disease (pseudoglioma) (human)): Ndp<tm1Wbrg>/Y PMID:8789439
- Oat (ornithine aminotransferase): Oat<tm1Dva>/Oat<tm1Dva> PMID:7550347
- Otx2 (orthodenticle homeobox 2): Otx2<tm12.1Asim>/Otx2<tm12.1Asim> PMID:24234651
- Pde6a (phosphodiesterase 6A, cGMP-specific, rod, alpha): Pde6a<nmf282>/Pde6a<nmf282> PMID:18849587; Pde6a<nmf363>/Pde6a<nmf363> PMID:18849587
- Pde6b (phosphodiesterase 6B, cGMP, rod receptor, beta polypeptide): Pde6b<atrd1>/Pde6b<tm1Eye> PMID:23946405
- Pde6g (phosphodiesterase 6G, cGMP-specific, rod, gamma): Pde6g<tm1Goff>/Pde6g<tm1Goff> PMID:8638127
- Ppt1 (palmitoyl-protein thioesterase 1): Ppt1<tm1Hof>/Ppt1<tm1Hof> PMID:31578378
- Prom1 (prominin 1): Prom1<tm1.1(DTA)Toko>/Prom1<tm1.1(DTA)Toko> PMID:25414197
- Ptpn6 (protein tyrosine phosphatase, non-receptor type 6): Ptpn6<me-v>/Ptpn6<me-v> PMID:16505059
- Rho (rhodopsin): Rho<tm1.1Kpal>/Rho<tm1.1Kpal> PMID:21224384; Rho<tm2.1Kpal>/Rho<+> PMID:23221340; Rho<tm2.1Kpal>/Rho<tm2.1Kpal> PMID:23221340
- Rlbp1 (retinaldehyde binding protein 1): Rlbp1<tm1Jsa>/Rlbp1<tm1Jsa> PMID:11301032
- Rp1 (retinitis pigmentosa 1 (human)): Rp1<tm1Jnz>/Rp1<tm1Jnz> PMID:11960024
- Rp1l1 (retinitis pigmentosa 1 homolog like 1): Rp1l1<tm1Jnz>/Rp1l1<tm1Jnz> PMID:19657028
- Sema4a (sema domain, immunoglobulin domain (Ig), transmembrane domain (TM) and short cytoplasmic domain, (semaphorin) 4A): Sema4a<Gt(OST393408)Lex>/Sema4a<Gt(OST393408)Lex> PMID:15277503; Sema4a<tm3.1Akum>/Sema4a<tm3.1Akum> PMID:23360997
- Slc4a7 (solute carrier family 4, sodium bicarbonate cotransporter, member 7): Slc4a7<tm1Krtz>/Slc4a7<tm1Krtz> PMID:12808454
- Tub (TUB bipartite transcription factor): Tub<tub>/Tub<tub> PMID:7479945; Tub<tm1Rok>/Tub<tm1Rok> PMID:10629044
- Tulp1 (TUB like protein 1): Tulp1<tm1Pjn>/Tulp1<tm1Pjn> PMID:10607826
- Tyr (tyrosinase): Tyr<c-2J>/Tyr<c-2J> PMID:15161869
- Vldlr (very low density lipoprotein receptor): Vldlr<tm1Her>/Vldlr<tm1Her> PMID:17562991
- Wdr81 (WD repeat domain 81): Wdr81<nur5>/Wdr81<nur5> PMID:23595742

Further genes annotated to more specific terms (42):
Asrgl1, Atoh7, Bbs2, Bsg, C1qtnf5, Cacna1f, Chd7, Clcc1, Cngb3, conls, Crx, Cx3cr1, Epg5, Epor, Fos, Gucy2e, Impg2, Kcnv2, Mef2d, Mir124a-1, Mir124a-1hg, Mirc35hg, Mitf, Nrl, Nxnl1,
Nxnl2, Pde6c, Pde6d, Prph2, Rd3, Rorb, Rp2, Rpgr, Rs1, Rtbdn, Sdccag8, Stra6, Syne2, Tlcd3b, Ubb, Usp45, Yap1
